GO term: glycerol transmembrane transporter activity
Species: Sus scrofa
Database: Gene Ontology annotations
Description: Enables the transfer of glycerol from one side of a membrane to the other. Glycerol is 1,2,3-propanetriol, a sweet, hygroscopic, viscous liquid, widely distributed in nature as a constituent of many lipids.
Identifier: GO:0015168
Parent terms: is a carbohydrate transmembrane transporter activity; is a polyol transmembrane transporter activity
Child terms with annotated genes: glycerol channel activity (2)
Aspect: molecular function
Evidence codes: IBA biological aspect of ancestor; IEA electronic annotation; ISS sequence or structural similarity

Genes annotated directly (2):
- AQP1 (aquaporin 1): enables, IBA; IEA; ISS
- AQP2 (aquaporin 2): enables, IEA

Further genes annotated to more specific terms (2):
AQP11, AQP3
